Gene list: transcription cofactor binding
Species: Homo sapiens
Database: Harmonizome dataset GO Molecular Function Annotations 2015
Description: Interacting selectively and non-covalently with a transcription cofactor, any protein involved in regulation of transcription via protein-protein interactions with transcription factors and other transcription regulatory proteins. Cofactors do not bind DNA directly, but rather mediate protein-protein interactions between regulatory transcription factors and the basal transcription machinery. (Gene Ontology, GO_0001221)
Link: http://amigo.geneontology.org/amigo/term/GO:0001221
Set type: molecular function

Genes (16):
- KLF4 (KLF transcription factor 4)
- FAM89B (family with sequence similarity 89 member B)
- HDGF (heparin binding growth factor)
- TERT (telomerase reverse transcriptase)
- NFYA (nuclear transcription factor Y subunit alpha)
- RORA (RAR related orphan receptor A)
- NR1D1 (nuclear receptor subfamily 1 group D member 1)
- RORC (RAR related orphan receptor C)
- SIX3 (SIX homeobox 3)
- PER2 (period circadian regulator 2)
- CNOT2 (CCR4-NOT transcription complex subunit 2)
- MAFK (MAF bZIP transcription factor K)
- FOXO3 (forkhead box O3)
- CHD6 (chromodomain helicase DNA binding protein 6)
- NFE2L2 (NFE2 like bZIP transcription factor 2)
- PHF12 (PHD finger protein 12)
